# Abnormal Tympanic Membrane Morphology MP:0006018

Organism: Mus musculus
Source: Enrichr library MGI Mammalian Phenotype Level 4 2024
Set type: genes associated with a phenotype
Resource: http://www.informatics.jax.org/

Genes (11):
Enpp1 Eya1 Eya4 Gsc Hoxa2 Ids Isl1 Lmna Mecom Nisch Six1
